# helper

Organism: Homo sapiens
Source: Harmonizome dataset GeneRIF Biological Term Annotations
Set type: biological term
Association: gene-biological term associations from literature-supported statements describing functions of genes
Measurement: association by literature curation

Genes (173):
AHR, AICDA, AIRE, APP, ATF3, BCL6, BDNF, CASP8, CCL17, CCL2, CCL20, CCL22, CCL26, CCN1, CCR4, CCR6, CCR8, CCR9, CD274, CD4, CD40, CD40LG, CD47, CD5, CD86,
CD8A, CFLAR, CLEC2A, CRYAB, CSF2, CSF3, CSNK2A1, CTAG1B, CTLA4, CXCL10, CXCL11, CXCL14, CXCL8, CXCR3, CXCR4, CXCR5, DEFA1, DEFB4A, DNMT3A, DPP4, DST, EBI3, F2RL1, FAS, FCER1A,
FOXP3, GATA1, GATA3, GZMB, HAVCR2, HDAC1, HGF, HLA-A, HLA-DQB1, HLA-DRB1, HLA-G, HNF1A, HSPD1, HTR1B, ICAM1, ICOS, ID2, IDO1, IFNA1, IFNB1, IFNG, IFNG-AS1, IFNL1, IFNL2, IFNL3,
IGF2, IKBKB, IL10, IL12B, IL13, IL15, IL17A, IL18, IL1B, IL2, IL21, IL22, IL23A, IL27, IL2RA, IL3, IL33, IL4, IL6, IL6ST, IL7, IL9, IRF1, IRF2, IRF4,
IRF8, ITGAL, ITGB2, ITK, KITLG, KLRB1, KLRK1, LCK, LGALS1, LGALS9, LTA, LTBR, LTF, MAGEA6, MAP3K8, MAPK1, MIRLET7I, MRC1, MRE11, MSH2, MTOR, MUC1, NBN, NFATC2, NFKB1,
NOD2, NOTCH1, PAEP, PDCD1, PI4K2B, PMS1, PPARG, PRKCZ, PROCR, PRTN3, PTGDR, PTGDR2, RAD50, RHD, RIGI, RNF2, RORC, RUNX3, SELPLG, SEMA4A, SLC2A1, SMAD7, SOCS3, SPP1, ST2,
STAT3, STAT4, STAT6, TAC1, TAC4, TBX21, TERT, TGFB1, TIGIT, TLR7, TNF, TNFRSF18, TNFSF15, TNFSF18, TNFSF4, TP53, TP63, TSLP, TXK, UNC119, VCAM1, WT1, ZSWIM1
